Organism: Rattus norvegicus
Source: Rat Genome Database disease ontology annotations
Evidence codes: ISO sequence orthology

Genes annotated directly (3):
- Cc2d2a (coiled-coil and C2 domain containing 2A): ISO from ClinVar PMID:18414213
- Rpgrip1l (Rpgrip1-like): ISO from ClinVar PMID:25741868
- Tmem67 (transmembrane protein 67): ISO from OMIM; ISO from ClinVar PMID:17160906

Disease: COACH Syndrome 1
Identifier: DOID:9000639
Synonyms: COACH1
Parent terms: is a COACH syndrome
